Relations of Homo sapiens ENPP1 in curated interaction databases, through Pathway Commons

ENPP1 interacts with ABCG2 (IntAct) [PMID 26065921]; ARMC6 (BioGRID) [PMID 33961781]; ATP6V0D1 (IntAct/BioGRID) [PMID 28514442, 33961781]; BAGE2 (BioGRID) [PMID 33961781]; BCAR1 (BioGRID) [PMID 33001583]; BZW1 (IntAct/BioGRID) [PMID 26186194, 28514442, 33961781]; C1QA (BioGRID) [PMID 33961781]; C1QTNF7 (BioGRID) [PMID 33961781]; CALR3 (BioGRID) [PMID 34079125]; CANX (BioGRID) [PMID 35271311]; CCNF (BioGRID) [PMID 36114006]; CD81 (IntAct/BioGRID) [PMID 30024968, 32900848]; CLEC12B (BioGRID) [PMID 33961781]; CLGN (BioGRID) [PMID 33961781]; DEFA1 (BioGRID) [PMID 33961781]; DEFA1B (BioGRID) [PMID 33961781]; EIF2B2 (IntAct/BioGRID) [PMID 28514442]; FANCE (IntAct/BioGRID) [PMID 28514442, 33961781]; FBXO2 (BioGRID) [PMID 33961781]; FBXO6 (BioGRID) [PMID 32409323]; FNTB (IntAct/BioGRID) [PMID 26186194, 28514442, 33961781]; GPC3 (BioGRID) [PMID 33961781]; HERC2 (BioGRID) [PMID 25476789]; INSC (BioGRID) [PMID 33961781]; INSR (IntAct/BioGRID/HPRD) [PMID 10615944, 11289049].
ENPP1 interacts with LCN6 (BioGRID) [PMID 33961781]; LGALS1 (BioGRID) [PMID 33961781]; LGALS9 (BioGRID) [PMID 31995728]; LLCFC1 (BioGRID) [PMID 33961781]; LRRC59 (BioGRID) [PMID 34079125]; PDGFRA (BioGRID) [PMID 33961781]; PLEKHA4 (BioGRID) [PMID 31091453]; PON2 (IntAct/BioGRID) [PMID 26186194, 28514442]; PSMA1 (BioGRID) [PMID 27226596]; PSMB1 (BioGRID) [PMID 27226596]; PSMD12 (BioGRID) [PMID 27226596]; PTCH1 (IntAct/BioGRID) [PMID 26186194, 28514442, 33961781]; SAAL1 (BioGRID) [PMID 33961781]; SEC61B (BioGRID) [PMID 34079125]; SMYD3 (IntAct/BioGRID) [PMID 24981860]; SQSTM1 (IntAct/BioGRID) [PMID 20562859]; STK36 (BioGRID) [PMID 33961781]; TBC1D8 (BioGRID) [PMID 33961781]; TGOLN2 (BioGRID) [PMID 35696571]; TMEM106A (BioGRID) [PMID 33961781]; TMEM106B (BioGRID) [PMID 33545068]; UBQLN2 (BioGRID) [PMID 30442662]; USP2 (BioGRID) [PMID 27226596]; ZRANB1 (BioGRID) [PMID 35944360].